Organism: Rattus norvegicus
Source: MSigDB C2, Enrichment Map gene sets
Note: members projected from human orthologs

Genes (60):
- Irs1 (insulin receptor substrate 1)
- Cdkn1b (cyclin-dependent kinase inhibitor 1B)
- Col8a1 (collagen type VIII alpha 1 chain)
- Ptpn11 (protein tyrosine phosphatase, non-receptor type 11)
- Col11a1 (collagen type XI alpha 1 chain)
- Col9a1 (collagen type IX alpha 1 chain)
- Col17a1 (collagen type XVII alpha 1 chain)
- Fgf2 (fibroblast growth factor 2)
- Col4a5 (collagen type IV alpha 5 chain)
- Vtn (vitronectin)
- Igf1r (insulin-like growth factor 1 receptor)
- Casp8 (caspase 8)
- Akt1 (AKT serine/threonine kinase 1)
- Mapk1 (mitogen activated protein kinase 1)
- Pik3c2a (phosphatidylinositol-4-phosphate 3-kinase, catalytic subunit type 2 alpha)
- Col9a2 (collagen type IX alpha 2 chain)
- Vcl (vinculin)
- Angptl3 (angiopoietin-like 3)
- Col12a1 (collagen type XII alpha 1 chain)
- Ptk2b (protein tyrosine kinase 2 beta)
- Col5a2 (collagen type V alpha 2 chain)
- Csf1r (colony stimulating factor 1 receptor)
- Pxn (paxillin)
- Spp1 (secreted phosphoprotein 1)
- Mfge8 (milk fat globule EGF and factor V/VIII domain containing)
- Col11a2 (collagen type XI alpha 2 chain)
- Itgav (integrin subunit alpha V)
- Tgfbr2 (transforming growth factor, beta receptor 2)
- Rhoa (ras homolog family member A)
- Col14a1 (collagen type XIV alpha 1 chain)
- Col3a1 (collagen type III alpha 1 chain)
- Ilk (integrin-linked kinase)
- Col1a2 (collagen type I alpha 2 chain)
- Col1a1 (collagen type I alpha 1 chain)
- Mapk3 (mitogen activated protein kinase 3)
- Ptk2 (protein tyrosine kinase 2)
- Col5a1 (collagen type V alpha 1 chain)
- Col6a2 (collagen type VI alpha 2 chain)
- Col16a1 (collagen type XVI alpha 1 chain)
- Col4a3 (collagen type IV alpha 3 chain)
- Rac1 (Rac family small GTPase 1)
- Bcar1 (BCAR1 scaffold protein, Cas family member)
- Pi4ka (phosphatidylinositol 4-kinase alpha)
- Hsp90aa1 (heat shock protein 90 alpha family class A member 1)
- Pi4kb (phosphatidylinositol 4-kinase beta)
- Col15a1 (collagen type XV alpha 1 chain)
- Pik3r1 (phosphoinositide-3-kinase regulatory subunit 1)
- Col2a1 (collagen type II alpha 1 chain)
- Csf1 (colony stimulating factor 1)
- Col8a2 (collagen type VIII alpha 2 chain)
- Sdc1 (syndecan 1)
- Fn1 (fibronectin 1)
- F11r (F11 receptor)
- Src (SRC proto-oncogene, non-receptor tyrosine kinase)
- Tln1 (talin 1)
- Col13a1 (collagen type XIII alpha 1 chain)
- Col4a1 (collagen type IV alpha 1 chain)
- Vegfa (vascular endothelial growth factor A)
- Vav3 (vav guanine nucleotide exchange factor 3)
- Cbl (Cbl proto-oncogene)

Pathway: PID_AVB3_INTEGRIN_PATHWAY
